microRNA set: TRAPPC2L
Species: Homo sapiens
Database: miEAA, miRTarBase mature

microRNAs (14):
- hsa-miR-1252-5p
- hsa-miR-125b-2-3p
- hsa-miR-3148
- hsa-miR-3183
- hsa-miR-342-3p
- hsa-miR-4279
- hsa-miR-4457
- hsa-miR-4533
- hsa-miR-4723-3p
- hsa-miR-4762-5p
- hsa-miR-513b-5p
- hsa-miR-651-3p
- hsa-miR-6769b-3p
- hsa-miR-7111-3p
